mitral valve disease
Rattus norvegicus, Alliance of Genome Resources disease annotations

Identifier: DOID:61
Synonyms: chronic rheumatic mitral valve; disease of mitral valve; Mitral RH valve dis.; rheumatic disease of mitral valve; Rheumatic mitral insufficiency; rheumatic mitral valve changes
Parent terms: is a heart valve disease
Child terms with annotated genes: mitral valve insufficiency (1); mitral valve stenosis (1); mitral valve prolapse (21)
Evidence codes: IEA electronic annotation

Associated genes (3):
- Ace (angiotensin I converting enzyme): implicated via orthology, IEA based on ACE (Hsa)
- Mthfr (methylenetetrahydrofolate reductase): implicated via orthology, IEA based on MTHFR (Hsa)
- Ift88 (intraflagellar transport 88): implicated via orthology, IEA based on Ift88 (Mmu)

Further genes annotated to more specific terms (22):
- Agt (angiotensinogen)
- Dchs1 (dachsous cadherin-related 1)
- Des (desmin)
- Dzip1 (DAZ interacting zinc finger protein 1)
- Fbn1 (fibrillin 1)
- Flna (filamin A)
- H2-m10.6l (histocompatibility 2, M region locus 10.6 like)
- Il10 (interleukin 10)
- Map3k7 (mitogen activated protein kinase kinase kinase 7)
- Plau (plasminogen activator, urokinase)
- RT1-A1 (RT1 class Ia, locus A1)
- RT1-A2 (RT1 class Ia, locus A2)
- RT1-CE1 (RT1 class I, locus1)
- RT1-CE11 (RT1 class I, locus CE11)
- RT1-CE14 (RT1 class I, locus CE14)
- RT1-CE16 (RT1 class I, locus CE16)
- RT1-CE2 (RT1 class I, locus CE2)
- RT1-M10-ps4 (RT1 class I, locus M10, pseudogene 4)
- RT1-M2 (RT1 class Ib, locus M2)
- RT1-S3 (RT1 class Ib, locus S3)
- Sh3pxd2b (SH3 and PX domains 2B)
- Tshr (thyroid stimulating hormone receptor)
